TTF1 (transcription termination factor 1)
Homo sapiens, ChEA3 tissue library, endocrine glands

Content: genes co-expressed with the factor in samples of this tissue

Co-expressed genes (300):
ABCA11P, CTD-2370N5.3, TBX19, C22orf42, PROZ, ZRSR2P1, HESX1, HSPE1P27, LINC00265-2P, GLRA2, CHAC2, RP1-121G13.3, UBE2V2P2, SYF2P2, RP11-439E19.6, TKTL1, MTND6P7, RP11-139K1.2, RP11-814E24.3, RP11-501C14.7, MIA-RAB4B, RBMXL2, FGL1, NTAN1P2, GLULP3,
GSTP1P1, SIGLEC12, WDR45BP1, ZNF479, RP11-466C23.5, RP11-40B20.1, LGALS9B, RP11-82O19.2, AC015688.3, WBP1LP7, SIGLEC29P, RP11-175P19.2, HPRT1, CD200R1L, CD200R1, HMG20A, RP11-467H10.1, ZDHHC11, PIP5K1P2, KRTAP4-11, NPM1P17, PRELID3BP3, RPL7L1P9, RHOXF1, RP11-136I14.3,
BANF1P4, MTND1P11, GABRA6, NCK1, RP3-497J21.1, CCSAP, GPBAR1, RP4-595K12.2, GNGT2, SPIC, TMIGD3, RP5-1009N12.1, RP11-1195F20.7, CTD-2311A18.1, ADGRE4P, RP11-364P2.2, RPL31P12, AC069154.4, CIR1P2, CXCR2P1, AC005017.2, AC074141.1, SEPTIN7P5, HMGB3P23, DCLRE1CP1,
OR10AE1P, PHB1P19, KRT8P41, PPATP1, CLTA, SNRPCP4, UBE2Q2P6, EBI3, AC118758.1, GPR84, RPSAP2, TAF9B, RP11-444J21.2, HPGDS, RPL21P44, TASL, COX7CP1, RP4-717M23.2, PWP2, RP11-458I7.1, AP4E1, WI2-89927D4.1, OXT, PP2D1, RP11-545M17.3,
POU3F2, PPAT, VN1R71P, KRT18P26, RAB40AL, RPL35P6, AL031601.4, RP11-534I8.1, P2RY10BP, OR2AF1P, SNX19P1, RP11-274B18.3, DNAJC9, HACL1, PRSS46P, CTD-2139B15.1, NUDT16L2P, RP11-157J24.1, CEACAM4, OR2T2, SIGLEC14, DUTP8, APBB1IP, NAIF1, KRT8P48,
CYP2A6, HNRNPA1P31, MTCO1P17, RUBCNL, AC002056.3, HK3, CT45A7, RP11-3J10.7, RNFT1P3, SUPT20HL2, HNMT, B4GALT3, IRF8, RARS1P1, RP11-1319K7.1, RP11-195E2.2, ABI1, RPL7P16, ODF1, FCGR3A, RPL36AP10, ZNF124, CYP2T1P, VIM2P, ETV7,
NRBF2P3, FABP5P3, FOXR1, HNRNPA3P4, TCAIM, RP11-392A14.9, ITSN1, OFCC1, AATF, GAGE12E, HMOX1, ARHGAP25, VNN1, PHB1P7, CRYBB1, PRTFDC1, DOK2, SLC35B3, MTND5P15, FOLR2, CT45A10, KRT8P25, KRT18P5, FEZ1, CTD-2537I9.19,
MROH9, SKP1P1, RP11-321N4.5, RPSAP60, P2RY6, VDAC1P10, GAB4, SLC15A5, BCL2L2-PABPN1, MFAP1, TMEM14DP, C1QL3, BORA, FANCL, MMD, CEACAM21, HOXA1, SNHG28, LILRA2, SIGLEC9, ASB9, RTP1, CH17-13I23.1, RP11-415D17.1, ZC3HC1,
ST6GALNAC4P1, RPS12P2, NRBF2, TAS2R31, HSF2BP, AVP, AC092568.1, RP11-410L14.1, RP11-507K13.4, RNF212B, RBM22P13, IKZF5, COA7, RP11-166J5.1, RP11-215D10.1, CPNE8, AC006028.11, RP11-302B13.1, PDCD10, JKAMPP1, CTD-2313J17.3, NACAP6, RP11-1081L13.3, DEF6, DAB2,
RFTN1P1, GPHRA, ARL2BPP4, AC135999.2, AP000936.1, OR4B2P, OR10AA1P, RP11-643N23.1, CTB-25J19.1, AC104306.4, DSTNP4, CTD-2014B16.1, SDAD1P2, RP11-642D6.1, CTD-3018O17.6, CTD-2335O3.2, RP1-152L7.9, RP1-276J11.3, ZNF679, RPL12P42, RP11-1315F8.2, OR52S1P, RP11-382A20.1, HAUS1P3, RP3-419C19.2,
OR5K2, NPM1P13, RP11-188C12.2, MRPL9P1, NPM1P36, AC083863.5, MTND2P20, RP4-630J13.1, TMF1P1, HAVCR2, OR6C6, RAB40C, CDCA4P2, RP11-107P7.6, CTA-246H3.11, RP11-1217F2.22, EIF4BP5, RP11-547L9.1, OR10W1, AP000705.8, MAPK6P4, RP11-1348G14.7, OR5M11, MESP2, DNAJA1P4,
NPL, RP11-759A9.2, RAB1A, CDC27P3, OR2B11, OASL, CMKLR1, PTCD3, SRD5A3P1, TFPT, MTND4P21, KRTAP4-7, KRT18P3, CD5L, MROH8, PSMA3P1, PRSS41, RPL7P45, GEMIN7, SOCS5P4, TTC21A, MTERF3, TAS2R46, ZCCHC8, SRP54
